SNX24 (Homo sapiens): relations recorded in curated interaction databases

SNX24 interacts with BCAR1 (BioGRID) [PMID 33001583]; CSNK1A1 (IntAct/BioGRID) [PMID 23455922, 28514442, 32707033, 33961781, 35271311]; CSNK1D (IntAct/BioGRID) [PMID 28514442, 32707033, 33961781]; CSNK1E (IntAct/BioGRID) [PMID 23455922, 26496610, 28514442, 32707033, 33961781]; FBXO11 (BioGRID) [PMID 33961781]; FGFR2 (IntAct/BioGRID) [PMID 28514442, 33961781]; FLNC (BioGRID) [PMID 26186194]; FNBP1L (IntAct/BioGRID) [PMID 28514442, 33961781]; GAPVD1 (IntAct/BioGRID) [PMID 28514442, 33961781]; GPRC6A (BioGRID) [PMID 26496610]; HINT1 (IntAct/BioGRID) [PMID 28514442]; ITFG2 (BioGRID) [PMID 26186194]; KPTN (BioGRID) [PMID 26186194]; LONRF2 (IntAct/BioGRID) [PMID 28514442, 33961781]; MLLT3 (IntAct/BioGRID) [PMID 28514442, 33961781]; MOB4 (IntAct/BioGRID) [PMID 28514442, 33961781]; PACS1 (IntAct/BioGRID) [PMID 28514442, 33961781]; POU2F1 (IntAct/BioGRID) [PMID 32296183]; RAB35 (BioGRID) [PMID 34079125]; RAP1GDS1 (BioGRID) [PMID 26186194]; SEPTIN2 (BioGRID) [PMID 22863883]; SH3GL3 (IntAct/HPRD) [PMID 16169070]; SNX22 (IntAct/BioGRID) [PMID 28514442, 33961781]; SPATA46 (IntAct/BioGRID) [PMID 26186194, 28514442, 33961781]; STRN (IntAct/BioGRID) [PMID 28514442, 33961781].
SNX24 interacts with TRIP10 (BioGRID) [PMID 33961781]; TSSK1B (IntAct/BioGRID) [PMID 26186194, 28514442, 33961781]; UGP2 (IntAct/BioGRID) [PMID 26186194, 28514442, 33961781]; VCPIP1 (BioGRID) [PMID 33961781]; XPO1 (BioGRID) [PMID 26673895]; YWHAG (IntAct/BioGRID) [PMID 28514442]; YWHAZ (IntAct/BioGRID) [PMID 21900206]; ZNF618 (BioGRID) [PMID 33961781].